THPO (Homo sapiens): relations recorded in curated interaction databases

THPO interacts with APH1A (BioGRID) [PMID 21988832]; EP300 (BioGRID) [PMID 21988832]; HNF4A (BIND) [PMID 14988562]; MPL (DIP/HPRD) [PMID 9252374, 9766811]; NUMBL (BioGRID) [PMID 21988832]; S100P (BioGRID) [PMID 36233301].